Relations of Homo sapiens LRP12 in curated interaction databases, through Pathway Commons

LRP12 interacts with ACTN2 (IntAct/HPRD) [PMID 12809483]; ADAM33 (IntAct/BioGRID) [PMID 28514442, 33961781]; ASIC4 (IntAct/BioGRID) [PMID 28514442, 33961781]; BRICD5 (BioGRID) [PMID 33961781]; C3orf52 (BioGRID) [PMID 33961781]; CHRNB1 (BioGRID) [PMID 33961781]; CHRNE (BioGRID) [PMID 33961781]; CLEC12B (BioGRID) [PMID 33961781]; CTLA4 (BioGRID) [PMID 33961781]; CXCL6 (BioGRID) [PMID 26186194, 28514442, 33961781]; DEFA1 (IntAct/BioGRID) [PMID 28514442, 33961781]; DEFA1B (IntAct/BioGRID) [PMID 28514442, 33961781]; DIPK1A (BioGRID) [PMID 33961781]; ENTREP3 (IntAct/BioGRID) [PMID 28514442]; FAM168A (BioGRID) [PMID 33961781]; GLRA2 (IntAct/BioGRID) [PMID 26186194, 28514442]; HFE (BioGRID) [PMID 33961781]; HTR3A (IntAct/BioGRID) [PMID 28514442, 33961781]; IFNAR1 (BioGRID) [PMID 33961781]; IGFL3 (BioGRID) [PMID 33961781]; IL17RC (IntAct/BioGRID) [PMID 28514442, 33961781]; KIR2DL4 (BioGRID) [PMID 33961781]; KIR3DL2 (IntAct/BioGRID) [PMID 28514442, 33961781]; KLRC1 (BioGRID) [PMID 33961781]; KLRC2 (BioGRID) [PMID 33961781].
LRP12 interacts with KLRC3 (BioGRID) [PMID 33961781]; LRP3 (BioGRID) [PMID 33961781]; LRRC55 (BioGRID) [PMID 33961781]; MARCHF4 (BioGRID) [PMID 33961781]; MPL (BioGRID) [PMID 33961781]; MPPE1 (IntAct/BioGRID) [PMID 28514442, 33961781]; MRAP2 (IntAct/BioGRID) [PMID 28514442, 33961781]; MYOT (IntAct/HPRD) [PMID 12809483]; NMRK2 (IntAct/HPRD) [PMID 12809483]; NRSN1 (BioGRID) [PMID 33961781]; NUP43 (BioGRID) [PMID 26912792]; OR10H1 (BioGRID) [PMID 33961781]; PCDHB1 (BioGRID) [PMID 33961781]; PSG1 (IntAct/BioGRID) [PMID 28514442, 33961781]; RACK1 (IntAct/HPRD) [PMID 12809483]; RXFP1 (BioGRID) [PMID 33961781]; SCNN1D (IntAct/BioGRID) [PMID 28514442, 33961781]; SNAPIN (IntAct/HPRD) [PMID 12809483]; SPINT2 (IntAct/BioGRID) [PMID 26186194, 28514442, 33961781]; TAS1R2 (BioGRID) [PMID 33961781]; TCTN2 (IntAct/BioGRID) [PMID 28514442, 33961781]; TGOLN2 (BioGRID) [PMID 35696571]; TMED6 (IntAct/BioGRID) [PMID 28514442, 33961781]; TMEM59 (BioGRID) [PMID 33961781]; TMPRSS13 (BioGRID) [PMID 33961781].
LRP12 interacts with UPK2 (BioGRID) [PMID 33961781]; VIRMA (BioGRID) [PMID 29507755]; WWP1 (BioGRID) [PMID 33961781]; ZFYVE9 (IntAct/HPRD) [PMID 12809483]; ZNRF4 (IntAct/BioGRID) [PMID 28514442, 33961781].